Sudden Cardiac Death
Homo sapiens, Enrichr library DisGeNET

Set type: genes associated with a disease
Resource: https://www.disgenet.org

Genes (49):
- KCNQ1 (potassium voltage-gated channel subfamily Q member 1)
- EMD (emerin)
- KCNE1 (potassium voltage-gated channel subfamily E regulatory subunit 1)
- PLN (phospholamban)
- DTNA (dystrobrevin alpha)
- LIPC (lipase C, hepatic type)
- DSG2 (desmoglein 2)
- JUP (junction plakoglobin)
- DSC2 (desmocollin 2)
- ROCK1 (Rho associated coiled-coil containing protein kinase 1)
- MYBPC3 (myosin binding protein C3)
- ANK2 (ankyrin 2)
- CEP85L (centrosomal protein 85L)
- TMEM43 (transmembrane protein 43)
- SCN5A (sodium voltage-gated channel alpha subunit 5)
- ABCG8 (ATP binding cassette subfamily G member 8)
- IL18 (interleukin 18)
- CLCF1 (cardiotrophin like cytokine factor 1)
- MYL3 (myosin light chain 3)
- SCN4B (sodium voltage-gated channel beta subunit 4)
- PRKAG2 (protein kinase AMP-activated non-catalytic subunit gamma 2)
- CSRP3 (cysteine and glycine rich protein 3)
- NOS1AP (nitric oxide synthase 1 adaptor protein)
- PCSK9 (proprotein convertase subtilisin/kexin type 9)
- DSP (desmoplakin)
- AKAP10 (A-kinase anchoring protein 10)
- RBM20 (RNA binding motif protein 20)
- CACNB2 (calcium voltage-gated channel auxiliary subunit beta 2)
- ADRB2 (adrenoceptor beta 2)
- GNAI2 (G protein subunit alpha i2)
- LMNA (lamin A/C)
- KCNE2 (potassium voltage-gated channel subfamily E regulatory subunit 2)
- KCNJ11 (potassium inwardly rectifying channel subfamily J member 11)
- ROCK2 (Rho associated coiled-coil containing protein kinase 2)
- CACNA1C (calcium voltage-gated channel subunit alpha1 C)
- LDLRAP1 (low density lipoprotein receptor adaptor protein 1)
- ADRA2B (adrenoceptor alpha 2B)
- KCNH2 (potassium voltage-gated channel subfamily H member 2)
- LDLR (low density lipoprotein receptor)
- CACNA2D1 (calcium voltage-gated channel auxiliary subunit alpha2delta 1)
- EYA4 (EYA transcriptional coactivator and phosphatase 4)
- DNAJC19 (DnaJ heat shock protein family (Hsp40) member C19)
- TNNT2 (troponin T2, cardiac type)
- TGFB3 (transforming growth factor beta 3)
- ACADVL (acyl-CoA dehydrogenase very long chain)
- ABCG5 (ATP binding cassette subfamily G member 5)
- PKP2 (plakophilin 2)
- APOB (apolipoprotein B)
- CRLF1 (cytokine receptor like factor 1)
